GlyGen Glycosylated Proteins 2022
Organism: Homo sapiens
Source: Enrichr
Each entry lists proteins carrying a glycan.

G18938DW: ORM2, EPO, PSAP, VWF, F10, IFNG, REN
G78502KD: LUM, SERPINA1, CSN1S1, FMOD, F2, CD59, HPX, PTGDS
G05933EN: ENTPD2, AZGP1, LAMP1, SEMG2, BGN, PTK7, FMOD
G10339FR: CBLN1, PLTP, PLXNC1, SEMG2, FN1, TIMP1, APOD
G11115RO: SERPINA3, ORM2, ORM1, NPRL3, HP, SERPING1, KNG1, C3
G11457RF: SPN, GP1BA, CGB3, CGA, ZP3
G96921ZU: PROC, TF, LHB, UMOD, GP1BA, LTF, CGA
G14047PA: APCS, TF, LHB, UMOD, LTF, CGA, VTN
G51941GC: PROC, ITIH4, ORM1, HP, VTN
G18183SM: PSAP, LAMP2, TFRC, M6PR, GNS, LRG1
G22355FZ: PSAP, PIGR, AMBP, CSN3, UMOD
G19399OS: MUC1, SPN, PTPRC, MUC2, GYPB, GYPA, GYPC
G25987BV: ITGB1, CLIP1, PRNP, TMTC3, KLK3, FSIP2
G26759AS: LAMP2, PIGR, LAMC1, FN1, UMOD
G73686WG: LUM, ORM1, HP, C4BPA, SSBP4, APOD
G32926LW: ORM2, LUM, ORM1, HP, LGALS3BP, ACP3, CP, APOD
G60033FS: ORM2, ORM1, PPP6R3, HP, PRICKLE1, UMOD, LTBP1, APOD
G41044JW: SERPINA3, ORM2, ORM1, VWF, HP, LGALS3BP, CP
G85740DB: ACE2, CRYBG1, LUM, COL12A1, PPP6R3, SERPING1, BGN
G32332VU: FBN3, KLK1, PIGR, FN1, THBS1, F11R, LTF, FBN2
G31433PN: CDH5, LAMA2, LRP1, LAMA4, SVEP1, APOD, F5
G83646BJ: PGAP1, LAMP1, PPP6R3, HP, KLK3, CD47, GLS, JCHAIN
G61806WR: MMRN1, PIK3IP1, WFDC2, UMOD, PTGDS, KNG1
G41126SR: LAMP2, LAMP1, FN1, WFDC2, BGN, TIMP1, CLU, SERPINA5
G43669FQ: ORM2, LAMP1, HP, BGN, FMOD, UMOD, CTPS1
G45209NR: ITGB1, EPO, ITGA5, FSHB, NAGA, PLAT
G45560HM: ITGB1, TF, CD4, ITGA5, FSHB, UMOD, CGA, EGFR
G46503DX: C4B, STIM1, SCGB2A2, COL6A2, HYOU1, CD36, PTGS2
G58802FE: IGSF8, LAMP1, LRP1, COL12A1, FN1, FMOD, VTN
G36123IU: MUC1, SPN, MUC2, GYPB, GYPA, GYPC
G49582PC: MUC2, MUC5B, MUC5AC, PRG4, MUC4
G11041DA: ITGB1, TF, ITGA5, AFP, UMOD, PLG, LTF
G45883VE: EPO, PODXL, LAMP2, PIGR, CSN1S1, CD59
G53752TA: ITGB1, EPO, ITGA5, PLAU, UMOD, PLAT, EGFR
G83161QT: TF, IFNG, NAGA, PLAT, EGFR
G54740VA: PROC, SCGB2A2, HLA-DRA, WFDC2, FMOD, UMOD, P3H1
G07799LX: AZGP1, MMP1, VWF, SERPINE1, WFDC2
G47737VJ: AZGP1, LAMP1, PIP, COL6A2, CLU, PTK7
G92597CK: LAMP2, LAMP1, ITGA2, SEMG2, FN1, CTSC
G83676GD: EPO, ALCAM, PTPRZ1, MMRN1, HJURP, F13B
